GO Molecular Function Annotations 2025
Organism: Homo sapiens
Source: Harmonizome
curated annotations of genes with molecular functions

PH domain binding: EPHA4, INPP5A, LSM4
  Interacting selectively and non-covalently with a PH domain (pleckstrin homology) of a protein, a domain of about 100 residues that occurs in a wide range of proteins involved in intracellular signaling or as constituents of the cytoskeleton. (Gene Ontology, GO_0042731)
endopolyphosphatase activity: NUDT10, NUDT11, NUDT3, NUDT4, NUDT4B
interleukin-12 alpha subunit binding: IL12B
  Interacting selectively and non-covalently with the alpha subunit of interleukin-12. (Gene Ontology, GO_0042164)
LBD domain binding: CITED1, CITED2, MBD4, PPARG, PROX1, RXRA
  Interacting selectively and non-covalently with the LBD, the ligand binding domain found in nuclear receptors. In general, the LBDs consist of three layers comprised of twelve alpha-helices and several beta-strands that are organized around a lipophilic ligand-binding pocket. (Gene Ontology, GO_0050693)
poly(C) RNA binding: HNRNPU, PABPC4
  Interacting selectively and non-covalently with a sequence of cytosine residues in an RNA molecule. (Gene Ontology, GO_0017130)
mitochondrial promoter sequence-specific DNA binding: LONP1, POLRMT, TFAM
histone pre-mRNA DCP binding: LSM10, SLBP, SNRPD3
  Interacting selectively and non-covalently with the downstream cleavage product (DCP) generated by histone pre-mRNA 3'-end processing. (Gene Ontology, GO_0071208)
chromo shadow domain binding: ATRX, CHAF1A, LBR, NIPBL, SP100, TRIM28
  Interacting selectively and non-covalently with a chromo shadow domain, a protein domain that is distantly related, and found in association with, the chromo domain. (Gene Ontology, GO_0070087)
gluconokinase activity: IDNK
  Catalysis of the reaction: D-gluconate + ATP = 6-phospho-D-gluconate + ADP + 2 H(+). (Gene Ontology, GO_0046316)
dinucleotide insertion or deletion binding: MSH2, MSH3, PCNA
  Interacting selectively and non-covalently with double-stranded DNA containing a dinucleotide insertion or deletion. (Gene Ontology, GO_0032139)
adenosine receptor binding: ADA2, NECAB2, P2RY1, P2RY2, USP4
  Interacting selectively and non-covalently with an adenosine receptor. (Gene Ontology, GO_0031685)
POZ domain binding: CUL3, ZBTB21
  Interacting selectively and non-covalently with a POZ (poxvirus and zinc finger) domain of a protein, a protein-protein interaction domain found in many transcription factors. (Gene Ontology, GO_0031208)
dGTPase activity: SAMHD1
  Catalysis of the reaction: dGTP + H(2)O = 2'-deoxyguanosine + 2 H(+) + triphosphate. (Gene Ontology, GO_0008832)
eukaryotic initiation factor 4G binding: EIF4E
  Interacting selectively and non-covalently with eukaryotic initiation factor 4G, a polypeptide factor involved in the initiation of ribosome-mediated translation. (Gene Ontology, GO_0031370)
brain-derived neurotrophic factor binding: HAP1, NTRK2
  Interacting selectively and non-covalently with brain-derived neurotrophic factor. (Gene Ontology, GO_0048403)
gluconolactonase activity: RGN
  Catalysis of the reaction: D-glucono-1,5-lactone + H2O = D-gluconate. (Gene Ontology, GO_0004341)
cyclase activator activity: CALM1, CALM2, CALM3, GNAS, GUCA2A, GUCA2B
  Increases the activity of an enzyme that catalyzes a ring closure reaction. (Gene Ontology, GO_0010853)
Pyrin domain binding: NLRP2, PYCARD
  Interacting selectively and non-covalently with a Pyrin (PAAD/DAPIN) domain, a protein-protein interaction domain that has the same fold as the Death domain. (Gene Ontology, GO_0032090)
non-sequence-specific DNA binding, bending: HMGB2, SAP30L
diphosphotransferase activity: PRPS1L1, PRPS2, TPK1
  Catalysis of the transfer of a diphosphate group from one compound (donor) to a another (acceptor). (Gene Ontology, GO_0016778)
U12 snRNA binding: RBM41, RNPC3
3'-flap-structured DNA binding: WRN
mercury ion binding: PARK7, PLSCR1, PLSCR3
  Interacting selectively and non-covalently with mercury (Hg) ions. (Gene Ontology, GO_0045340)
CoA-transferase activity: ACAA1, OXCT1, OXCT2, SUGCT
  Catalysis of the transfer of a coenzyme A (CoA) group from one compound (donor) to another (acceptor). (Gene Ontology, GO_0008410)
hepatocyte growth factor binding: SRPX2
  Interacting selectively and non-covalently with a hepatocyte growth factor. (Gene Ontology, GO_0036458)
trehalase activity: TREH
  Catalysis of the hydrolysis of trehalose or a trehalose derivative. (Gene Ontology, GO_0015927)
ADP phosphatase activity: CANT1, ENTPD5, SLC25A42
FHA domain binding: XRCC4
  Interacting selectively and non-covalently with a FHA domain of a protein. The FHA domain is a phosphopeptide recognition domain found in many regulatory proteins, and consists of approximately 80-100 amino acid residues folded into an 11-stranded beta sandwich. (Gene Ontology, GO_0070975)
heteroduplex DNA loop binding: XPC
  Interacting selectively and non-covalently with DNA containing a loop. A loop occurs when DNA contains a large insertion or deletion that causes a region of unpaired single-stranded DNA to loop out, while the rest of the DNA is in a paired double-stranded configuration. (Gene Ontology, GO_0000404)
double-stranded methylated DNA binding: EGR1, MACROH2A1, MBD1, MECP2, WT1, ZNF445
  Interacting selectively and non-covalently with double-stranded methylated DNA. Methylation of cytosine or adenine in DNA is an important mechanism for establishing stable heritable epigenetic marks. (Gene Ontology, GO_0010385)
